ZNF296 (zinc finger protein 296)
Homo sapiens, ChEA3 tissue library, skin

Content: genes co-expressed with the factor in samples of this tissue

Co-expressed genes (300):
TNFSF9, SOX15, CRYGC, PRSS21, YDJC, CYP1A1, C19orf33, PPDPF, PTGES2, MRPL4, SLC38A5, DDN, SLC25A39, RPS6KA4, CCNO, TMEM238, DOHH, ADISSP, RNF167, FDXR, MRPL12, ARRDC1, DUSP9, LKAAEAR1, FAU,
TGM4, RP11-779O18.2, TMEM141, PPP1R14B, BAK1, CCDC124, ELMO3, EMD, CNKSR1, SLC33A2, PORCN, RHOD, SCAND1, SLC2A4RG, RP11-763B22.3, KDF1, NPM3, SERPINF2, METTL27, C1orf122, ISOC2, CD1D, RNF126, DUS3L, RELL2,
COPE, ADRM1, BBLN, ADAT3, PRRG2, SDF2L1, AHCY, AAMP, RASSF7, SERINC2, CPA2, FPGS, AC003682.17, BIK, ARF5, CTB-60B18.23, ZMYND19, HSD17B8, F12, STXBP2, FBXL6, RAB5IF, TNFRSF6B, EI24, SYT8,
RNF151, MZT2B, NUDT8, RPS16, MZT2A, MRM1, NT5C, SERTAD1, PACSIN3, RPS2P5, CHLSN, ARL6IP4, PRR22, SSNA1, NSMF, RPLP0, MRPS34, NOC4L, APRT, RPS28P7, TAX1BP3, C11orf68, PRELID1, ZNHIT2, ABHD16B,
FTSJ1, TSEN34, CBLC, ARFIP2, BAIAP2L2, ATP5F1D, RCE1, IZUMO4, NXT1, HSPBP1, DNPH1, TMEM52, GJB3, GALE, KLF16, TRIP6, OVCA2, GPX1, LSM4, APH1A, VSTM2L, GTF2H4, SLC25A47, TRABD, DDRGK1,
IL23A, FBXO2, IRAK1, GTPBP6, ACTL10, MRPL41, PHLDA2, TRAF4, KRTCAP3, HCG4, PUSL1, HOXC13, LTC4S, MVK, ARL4D, MVB12A, SLC4A11, ZNF205, NUBP2, GNB2, RPL27A, RPLP1, ZNF219, TMEM160, RPS21,
PPP1R35, RP11-408P14.1, PRKCZ, PHLDA3, TMEM102, RALY, CGB7, SSH3, TMUB1, DHDH, GUK1, CITED4, MPDU1, TIMM13, RPS5, SYCE1L, ASL, STUB1, ATAD3A, PKMYT1, TNF, HRAS, RUSC1, SGTA, SNRPB,
NAPRT, NFKBIL1, TUFM, S100A2, RP11-88I21.1, TBL3, R3HDM4, MRPL37, ESRRA, ATG4D, RPS6KB2, GLTPD2, TREHP1, NPW, MDFI, PRR7, TPRN, S100A16, CD164L2, MLST8, FBXW9, LSR, GFUS, AC004556.1, BAD,
METTL26, DDX28, ARHGEF16, TMED9, BAX, KATNB1, ENDOG, WDR18, RPS19BP1, TRMT61A, CYC1, MANBAL, TSSC4, SIGMAR1, ZDHHC12, URM1, HOMER3, S100A14, PFDN6, PDLIM1, TRAF7, OTP, TSTD1, MRPS26, PRDX5,
DCXR, DGKZ, RPL28, DDX49, POLD2, SLC25A22, COMTD1, MLF2, DCTPP1, NUTM2E, MAPKAPK3, ARTN, HDAC3, SLC25A1, TSR3, UBE2M, EFHD2, IMPDH1, AC012314.1, AC012314.2, AC012314.3, AC012314.4, AC012314.5, AC012314.6, ZNF524,
PEX10, APEH, MRPL38, ECI1, CTU2, COASY, H2AX, PPP1CA, MRPS2, ACOT7, GFER, FAM174C, SLC25A10, RP4-539M6.19, REEP4, SRM, EIF5A, HSF1, SURF6P1, MRPL28, UBAC1, ZNF777, TMEM265, TLCD1, MANF,
MISP, SNCG, ECSIT, MT1E, RP11-211N8.3, INO80E, INO80B-WBP1, NHLRC1, STK16, RTN4R, ZBED2, MVD, NELFB, RNF224, AC131097.4, SENP3, CHCHD10, SIRT6, ZNF598, RLN2, ADAM15, POLDIP2, DMTN, AP1S1, RP11-423H2.1
